Organism: Mus musculus
Source: MSigDB 2026.2.Mm, Mammalian Phenotype Ontology

Members (7):
- Arpc1b (actin related protein 2/3 complex, subunit 1B)
- Arhgef1 (Rho guanine nucleotide exchange factor 1)
- Il27 (interleukin 27)
- Bach2 (BTB and CNC homology, basic leucine zipper transcription factor 2)
- Sik3 (SIK family kinase 3)
- Dph6 (diphthamine biosynthesis 6)
- Cog6 (component of oligomeric golgi complex 6)

Set: MP_ABNORMAL_KLRG1_POSITIVE_CD4_POSITIVE_CD25_POSITIVE_ALPHA_BETA_REGULATORY_T_CELL_NUMBER
anomaly in the number of KLRG1+ CD4+, CD25+, alpha-beta regulatory T cell number positive for KLRG1, a marker associated with activation
Exact source: MP:0013431
